# HUH-1

Organism: Homo sapiens
Source: Harmonizome dataset COSMIC Cell Line Gene Mutation Profiles
Set type: cell line
Association: gene-cell line associations by mutation of gene in cell line
Measurement: gene mutation by data aggregation

cell line derived from liver (Cancer Cell Line Encyclopedia)

Genes (644):
AASS, ABCA1, ABCA13, ABCA3, ABCC11, ABCC4, ABCF2, ABCF3, ABCG2, ABHD4, ABI3BP, ACCSL, ACOX3, ACP6, ACTG1, ACTG2, ADAM29, ADAMTSL2, ADAMTSL5, ADCY10, ADCY5, ADGB, ADGRB2, ADGRF5, ADGRG4,
AGBL1, AGBL4, AHCTF1, AK9, AKAP13, ALG14, ALK, AMDHD2, ANGPTL3, ANK3, ANKK1, ANKRD30BL, ANKRD35, AOC3, AP2B1, AP3B2, APOB, ARHGAP1, ARHGAP5, ARHGAP6, ARL13B, ARL6, ASB6, ASCC3, ASPH,
ASXL3, ATAD2, ATAD2B, ATAD5, ATG3, ATP10B, ATP13A3, ATP5MG, ATPAF2, ATXN2L, AXIN1, B3GALT4, BAZ2B, BBS10, BFSP2, BRINP3, BTG1, BTN2A1, CACNA1A, CACNA2D4, CACNG6, CAMSAP1, CAPN8, CARMIL2, CATSPERT,
CCBE1, CCDC13, CCDC39, CCDC74B, CCDC83, CCIN, CCR5, CD14, CD1B, CD248, CD46, CD55, CD5L, CDH10, CDH17, CDH23, CDH3, CDK11B, CDK14, CDK19, CDYL, CEACAM7, CELSR1, CELSR2, CEP126,
CEP290, CEP97, CERKL, CFAP65, CHAD, CHAF1A, CHML, CHMP4B, CHRNE, CIAO3, CLASP2, CNGA4, CNMD, CNPPD1, CNTNAP4, COA3, COL11A1, COL15A1, COL9A1, COLEC12, CPAMD8, CPAP, CPNE1, CPT1A, CR1,
CRYBG1, CSE1L, CSF3R, CSMD1, CSMD2, CSNK1G1, CTSW, CUL7, CYFIP1, CYP2C19, CYP2D6, DAAM1, DBN1, DCAF11, DCAF12, DCC, DDX42, DEFB129, DGKD, DGKG, DIDO1, DMBT1, DMD, DNAH1, DNAH11,
DNAH2, DNAH3, DNAH5, DNAH7, DNAI7, DNAJC21, DOCK8, DPM2, DPP10, DPP6, DQX1, DRC1, DSTYK, DTNA, DVL3, EBLN2, ECI2, EHMT1, EIF4A2, EML6, EPPK1, ESYT1, EXOC2, EYA4, EYS,
F13A1, FAAH2, FAM111B, FAM120B, FAM151A, FAM162B, FARSA, FAT3, FBLN1, FBN3, FDXR, FGF18, FHOD3, FITM1, FKBP15, FLG, FLG2, FLII, FLT3, FOXQ1, FPGS, FRG2C, FRMPD2, FRYL, FUT5,
GAA, GABBR2, GABRR1, GALK2, GBP3, GDF10, GFPT2, GGT1, GLIPR2, GLOD4, GMCL1, GMPPA, GRB10, GRIN2C, GRK5, GRK7, GRM5, GRM7, GTPBP10, HBD, HCN1, HCRTR2, HDHD5, HECA, HK1,
HLA-C, HLA-F, HMGN5, HMMR, HPS1, HPX, HS6ST1, HSPA4, HSPB1, IFT57, IFT70A, IGHV1OR21-1, IGLON5, IGSF3, IGSF5, IGSF9, IL17RC, IL2RA, IL2RB, IMP3, INPP4A, IQCE, IRAG1, IRF5, ISLR2,
ITGA1, ITGA3, ITPKB, ITPR3, JAKMIP3, KCNB2, KCNC2, KCNH7, KCNK17, KDM4B, KEAP1, KHDRBS2, KIAA0319, KIAA1614, KIF20B, KIF21A, KIF3B, KIF7, KIRREL2, KLHL18, KLHL23, KLHL24, KLHL26, KLHL3, KLHL41,
KLK4, KRABD3, KRT85, KRTAP10-2, KRTAP10-7, KRTAP5-1, KRTCAP2, KSR1, LAMA2, LAMA5, LAMC2, LGR4, LILRB2, LIPE, LMTK2, LRFN3, LRIT1, LRIT3, LRP5, LRP5L, LRR1, LRRC15, LRRC8C, LRRIQ1, LYPLAL1,
LYRM2, LYST, MAEL, MAG, MAGI2, MAP3K10, MAP3K19, MAP3K4, MAPK8IP1, MARCHF10, MAST2, MAT2A, MAVS, MCC, MCM3AP, MED13L, MED15, MED16, MEF2D, MME, MON1B, MOV10L1, MPC1, MRC2, MRGPRD,
MROH2A, MRPS12, MS4A15, MTFMT, MTHFR, MTMR10, MTMR4, MUC16, MUC17, MUC4, MXD4, MYBPC1, MYD88, MYH13, MYH15, MYO18B, MYO3A, MYO7B, MYOM1, NBEA, NBPF20, NCOA3, NCOR2, NEXMIF, NFATC2,
NLRP5, NNMT, NNT, NR0B1, NRG2, NSMCE4A, NUP160, NUP210L, NUP62CL, NUP88, NUTM2G, NWD1, OBSCN, OPN1LW, OR10G6, OR10K2, OR13G1, OR1A2, OR1C1, OR1J1, OR2J3, OR2T2, OR2T35, OR4M2, OR51L1,
OR52E2, OR5D18, OR8J1, OSBPL1A, OTUD4, PADI4, PAPSS2, PAQR5, PARD3, PCDH15, PCDHA10, PCDHB14, PCDHB2, PCDHGC4, PDCD7, PDIA6, PDZD2, PDZRN3, PEAK1, PELI3, PFAS, PGBD2, PGGT1B, PHRF1, PIF1,
PIGW, PIK3C3, PINX1, PIP5K1C, PITPNM1, PKNOX2, PLA2G4C, PLAGL2, PLBD2, PLEC, PLEKHM2, PLPP3, PLXNA2, POLR1B, POM121C, POMT1, POT1, POTED, POU2F1, POU4F3, PPM1N, PPP6C, PRAMEF11, PRKDC, PRMT7,
PROM1, PRR14, PRSS50, PSG3, PSG6, PSMB9, PSMF1, PTDSS1, PTGDR, PTGS2, PTPDC1, PTPN13, PTPRM, PUM3, PXDNL, QSER1, RAB38, RABEP1, RANBP17, RANBP2, RAP1GDS1, RASA2, RASGRF2, RASSF4, RBMXL3,
RETSAT, RFX7, RGPD3, RHPN2, RIOK1, RIPOR2, RNF145, RNF213, RNPEPL1, ROBO2, RP1, RREB1, RSBN1L, RXFP3, RXFP4, RYR1, RYR2, SAMD4B, SAP130, SBK1, SCAF11, SCUBE2, SCYL2, SCYL3, SDK1,
SDK2, SDR39U1, SELL, SEMA6D, SENP5, SERF2, SERPINA4, SERPINB6, SESTD1, SFMBT2, SFSWAP, SFTA3, SHANK3, SHROOM3, SI, SIGLEC1, SIM1, SKIC2, SLC13A3, SLC15A2, SLC18A3, SLC25A36, SLC25A40, SLC26A5, SLC27A3,
SLC45A4, SLC47A1, SLC5A7, SLC6A13, SLC6A19, SLC6A3, SLC7A11, SLC8A1, SLC9A4, SLFN11, SLIT1, SLITRK1, SMARCC2, SMC3, SMCR8, SMG5, SNCAIP, SNRK, SNX19, SNX2, SOAT2, SOHLH2, SORBS1, SP2, SPATA19,
SPATS2L, SPEF2, SPEG, SSH2, ST6GAL2, STAG3, STAM2, STARD9, STK4, STOX1, STRIP2, STXBP2, SUPT6H, SUSD6, SVEP1, SYNE1, SYNRG, SYTL5, SYVN1, TAF15, TAF4B, TAF5L, TARS2, TBC1D10B, TBC1D3,
TBXAS1, TCF4, TCFL5, TCP10L2, TECPR1, TESMIN, TEX2, TGIF2LY, TGS1, THAP10, TIAM2, TICAM1, TLCD2, TLR3, TLR5, TMEM151B, TMEM176A, TMEM270, TMEM97, TNFAIP6, TNFAIP8, TNNC1, TOGARAM1, TP53, TP53AIP1,
TPI1, TPM3, TPTE2, TRIM17, TRIM42, TRIM58, TRPA1, TRPV4, TSHZ3, TSNARE1, TTLL1, TTLL13, TTLL3, TTN, TULP4, TWF2, TXNRD1, TYW5, UACA, UBAP2L, UBE3B, UGT2B11, UHRF1, UNC93A, USP1,
USP28, USP29, VCAN, VPS13C, VPS45, VPS4B, VSTM4, VWA5A, WASHC4, WDFY4, WDR35, WDR36, WNK2, WTAP, YTHDC1, ZBTB21, ZBTB39, ZC3H11A, ZC3H12C, ZDBF2, ZDHHC14, ZFAND2B, ZFAT, ZFHX2, ZFHX4,
ZIK1, ZNF280C, ZNF341, ZNF350, ZNF398, ZNF445, ZNF471, ZNF518B, ZNF525, ZNF529, ZNF609, ZNF684, ZNF695, ZNF707, ZNF737, ZNF80, ZRANB3, ZSCAN10, ZSCAN5DP
